# monoatomic ion homeostasis

Organism: Homo sapiens
Source: Gene Ontology annotations
Aspect: biological process
Further genes annotated only to more specific terms: 468
Evidence codes: IBA biological aspect of ancestor; IEA electronic annotation; IMP mutant phenotype

Any process involved in the maintenance of an internal steady state of monoatomic ions within an organism or cell. Monatomic ions (also called simple ions) are ions consisting of exactly one atom.

Genes annotated directly (6):
- KLHL3 (kelch like family member 3): involved in, IMP PMID:23453970; IMP PMID:23576762; IBA; IEA
- SLC4A11 (solute carrier family 4 member 11): involved in, IBA; IEA
- UMOD (uromodulin): involved in, IEA
- WNK2 (WNK lysine deficient protein kinase 2): involved in, IMP PMID:21733846
- WNK3 (WNK lysine deficient protein kinase 3): involved in, IMP PMID:21613606
- WNK4 (WNK lysine deficient protein kinase 4): involved in, IMP PMID:23453970; IMP PMID:23576762; IEA

Identifier: GO:0050801
Parent terms: is a chemical homeostasis
Child terms with annotated genes: intracellular monoatomic ion homeostasis (419); monoatomic cation homeostasis (462); monoatomic anion homeostasis (13)
